# ZNF215 (zinc finger protein 215)

Organism: Homo sapiens
Source: ChEA3, Enrichr query co-occurrence library
Content: the 300 genes that most often appear with the factor in gene lists submitted for enrichment analysis

Co-occurring genes (299):
AURKB, NCOA3, CHEK2, HOOK1, ARHGAP42, LRIG1, SEL1L3, EGR1, HELLS, ASPM, CXCL10, PTP4A3, CENPF, DTL, SERPINB8, DLGAP5, EXO1, HOOK2, BUB1B, FZD9, NFE2L3, BHLHE40, DEPDC1B, ITM2C, TICRR,
LHFPL3, PKN1, CENPE, PLK1, CDC6, MCM4, E2F7, PLK4, CADPS2, SKA3, RRM2, BUB1, SLC7A11, LRP8, BMAL2, CCNA2, SLC25A15, CLSPN, BIRC3, CDK1, SMIM29, DDAH1, MKI67, BRCA1, KIF15,
PIM2, XK, HMMR, MYBL2, HSPA4L, SEMA3A, AKAP12, GNPDA1, MRPL36, CCND2, POPDC1, MCM10, CDC25A, VCAN, FAM111B, FANCA, KNL1, SACK1D, RTKN2, CDCA2, DLEC1, MELK, BCAT1, POLK, CAMK4,
PLPPR3, DDR2, CDCA7, FERMT1, RAD54L, ANLN, LMO7, PBK, DHX15, NIBAN1, AURKA, DEPDC1, SLC7A5, LGALS12, MYB, PMAIP1, SKA1, NUF2, CHAC1, VSIG2, UCHL1, POLR1G, DNA2, DUSP6, KIF20B,
THBS1, TRIP13, LMNB1, CGAS, CHEK1, POLR3G, KCNMA1, DDIAS, IFI44L, MAD2L1, ENC1, PSAT1, HJURP, CKAP2L, ELOVL6, CDC45, LGALSL, KIF11, CEP55, KIF14, GINS4, NEIL3, KIF23, DSCC1, MYC,
DIAPH3, MCM6, CPA4, CDC7, BLM, KIF20A, XRCC2, RAD51AP1, PLS1, BCL11A, GLDC, CXCR4, PXDN, EPSTI1, FHL2, TPX2, IFIH1, STIL, NELL2, ARHGAP11A, KIF2C, NETO2, INA, ITGA6, STEAP1,
FOXM1, ATAD5, FGD4, ABCB1, NEK2, MME, JPH1, BRCA2, PPARG, SYTL2, FGFR1, SGK1, FOS, METAP2, MOCOS, TOP2A, HDAC9, DUSP5, DKK1, CXCL8, ARL4C, EPHA4, ADM, CENPI, RIPOR2,
CDC20, NRG1, SLC35F2, ZWINT, CCN2, ECT2, MELTF, ERCC6L, VSNL1, TTK, FBXO5, CCNB1, PLAU, GDF15, TINAGL1, GRIK5, SLC1A4, NEDD4L, PDPK1, POLR1B, CNTNAP2, ETS1, IL7R, VEGFA, ISG20,
TNC, NRIP3, DPYSL2, FKBP11, HERC6, SAMHD1, TYMS, FANCI, PRDM1, TNFAIP3, PIMREG, FASN, IL1B, APBB2, OAS3, CCNB2, PLXNC1, CEP128, KIF18A, ID1, LEF1, NCAPG, SNX10, CNTN1, GINS2,
MCM3, GINS1, TGM2, TOX, FAR2, MYO5C, PCDHB16, PRR11, STAMBPL1, IFIT3, IQGAP2, RORA, CKS2, PARP14, CYP1B1, CD44, MYBL1, CXXC1, HERC5, CYB5R2, SORL1, ETV4, ABLIM1, CDCA5, CIP2A,
DERL3, SGO2, SPC25, CCNE2, SLC2A3, ARID5B, STC2, BIRC5, CARMIL1, CENPK, ESCO2, ATAD2, ESPL1, IFIT1, INPP4B, PLK2, UBE2T, RGS2, RASGRP1, CRABP2, PDE4B, E2F8, WDHD1, STC1, TROAP,
SYNE2, NR4A2, ADD2, CTSC, DDIT4, IGFBP3, CHGA, CD83, POLR2D, GALNT3, TENT5C, RAB3B, MET, MEST, CDKN3, STK33, UBASH3B, ETV1, MSH2, PTGS2, CHN1, NCAPH, DHCR24, CAV1
